# symbiont-mediated killing of host cell

Organism: Dictyostelium discoideum
Source: Gene Ontology annotations
Aspect: biological process
Evidence codes: IEA electronic annotation

A process mediated by a symbiont that results in the death of a cell in the host organism. The host is defined as the larger of the organisms involved in a symbiotic interaction.

Genes annotated directly: involved in, IEA (6):
DDB_G0277083, DDB_G0277097, DDB_G0279523, DDB_G0283125, DDB_G0289249, DDB_G0293578

Identifier: GO:0001907
Synonyms: killing by symbiont of host cells
Parent terms: is a killing of cells of another organism; is a biological process involved in interaction with host
